# Ossifying Fibroma

Organism: Homo sapiens
Source: Harmonizome dataset DisGeNET Gene-Disease Associations
Set type: disease
Association: gene-disease associations curated from genetic association studies
Measurement: genetic association by data aggregation from genome-wide association and other genetic association studies

A bone benign neoplasm that is located_in the mouth and results_in an overgrowth of gingival tissue due to irritation or trauma. (Human Disease Ontology, DOID_180)

Genes (16):
- CD34 (CD34 molecule)
- CD6 (CD6 molecule)
- CDC73 (cell division cycle 73)
- EZH2 (enhancer of zeste 2 polycomb repressive complex 2 subunit)
- GNAS (GNAS complex locus)
- HMMR (hyaluronan mediated motility receptor)
- MCM2 (minichromosome maintenance complex component 2)
- MCM7 (minichromosome maintenance complex component 7)
- MDM2 (MDM2 proto-oncogene)
- MEN1 (menin 1)
- PTH (parathyroid hormone)
- RASAL1 (RAS protein activator like 1)
- RUNX2 (RUNX family transcription factor 2)
- SMAD3 (SMAD family member 3)
- WWOX (WW domain containing oxidoreductase)
- ZC3HAV1 (zinc finger CCCH-type containing, antiviral 1)

Link: https://www.disgenet.org/browser/0/1/0/C0206640
